microRNA set: GO0008152 metabolic process
Species: Mus musculus
Database: miEAA, miRWalk GO mature

microRNAs (54):
mmu-miR-362-5p, mmu-miR-17-5p, mmu-miR-149-5p, mmu-miR-204-5p, mmu-miR-19b-3p, mmu-miR-382-3p, mmu-miR-212-3p, mmu-miR-29b-1-5p, mmu-miR-136-5p, mmu-miR-122-5p, mmu-miR-425-5p, mmu-miR-340-5p, mmu-miR-669b-5p, mmu-miR-181a-5p, mmu-miR-541-5p, mmu-miR-34b-5p, mmu-miR-205-5p, mmu-miR-320-3p, mmu-miR-301b-3p, mmu-miR-30e-5p, mmu-miR-133a-3p, mmu-miR-324-3p, mmu-miR-140-5p, mmu-miR-29c-3p, mmu-miR-676-3p,
mmu-miR-125b-5p, mmu-miR-32-5p, mmu-miR-297a-5p, mmu-mir-132, mmu-miR-501-3p, mmu-miR-132-3p, mmu-miR-148a-3p, mmu-miR-30a-5p, mmu-miR-758-3p, mmu-miR-483-3p, mmu-miR-124-3p, mmu-miR-181b-5p, mmu-miR-29b-3p, mmu-miR-21a-5p, mmu-miR-223-3p, mmu-miR-27a-3p, mmu-miR-155-5p, mmu-miR-219a-5p, mmu-miR-15a-5p, mmu-miR-26a-5p, mmu-let-7b-5p, mmu-miR-7b-5p, mmu-miR-190a-5p, mmu-miR-451a, mmu-miR-144-3p,
mmu-miR-9-5p, mmu-miR-96-5p, mmu-miR-24-3p, mmu-miR-378a-3p
